# Menkes disease

Organism: Homo sapiens
Source: DISEASES (Jensen lab), knowledge channel; confidence from 1 to 5

An inherited disorder of copper metabolism transmitted as an X-linked trait and characterized by the infantile onset of HYPOTHERMIA, feeding difficulties, hypotonia, SEIZURES, bony deformities, pili torti (twisted hair), and severely impaired intellectual development. Defective copper transport across plasma and endoplasmic reticulum membranes results in copper being unavailable for the synthesis of several copper containing enzymes, including PROTEIN-LYSINE 6-OXIDASE; CERULOPLASMIN; and SUPEROXIDE DISMUTASE. Pathologic changes include defects in arterial elastin, neuronal loss, and gliosis. (From Menkes, Textbook of Child Neurology, 5th ed, p125)

Genes annotated directly (1):
- ATP7A (ATPase copper transporting alpha): confidence 5, MedlinePlus

Identifier: DOID:1838
Synonyms: congenital hypocupremia; congenital hypocupremias; copper transport disease; kinky hair disease; kinky hair diseases; kinky hair syndrome
Parent terms: is a syndrome; is a hair disease; is a metal metabolism disorder; is a Metabolic Brain Diseases, Inborn; is a X-Linked Intellectual Developmental Disorders
